Kinase: TEK (TEK receptor tyrosine kinase)
Species: Homo sapiens
Database: KEA3, PhosphoSitePlus 2021 library
Content: substrates from PhosphoSitePlus

Substrates (1):
- TEK (TEK receptor tyrosine kinase)
